GO term: anthranilate synthase activity
Species: Candida tropicalis MYA-3404
Database: Gene Ontology annotations
Description: Catalysis of the reaction: chorismate + L-glutamine = anthranilate + pyruvate + L-glutamate.
Identifier: GO:0004049
Parent terms: is a oxo-acid-lyase activity
Aspect: molecular function
Evidence codes: IEA electronic annotation

Genes annotated directly (1):
- TRP2 (anthranilate synthase): enables, IEA
